GO term: nucleus (part 4 of 5)
Species: Saccharomyces cerevisiae S288C
Database: Gene Ontology annotations
Description: A membrane-bounded organelle of eukaryotic cells in which chromosomes are housed and replicated. In most cells, the nucleus contains all of the cell's chromosomes except the organellar chromosomes, and is the site of RNA synthesis and processing. In some species, or in specialized cell types, RNA metabolism or DNA replication may be absent.
Identifier: GO:0005634
Synonyms: cell nucleus
Parent terms: is a intracellular membrane-bounded organelle
Child terms with annotated genes: retrotransposon nucleocapsid (2); nuclear envelope (175); nuclear microtubule (5); nuclear lumen (732); nuclear inclusion body (1); nuclear protein-containing complex (782)
Aspect: cellular component
Further genes annotated only to more specific terms: 333
Evidence codes: EXP inferred from experiment; HDA high-throughput direct assay; IBA biological aspect of ancestor; IC inferred by curator; IDA direct assay; IEA electronic annotation; IGI genetic interaction; IMP mutant phenotype; IPI physical interaction; ISA sequence alignment; ISS sequence or structural similarity; NAS non-traceable author statement; TAS traceable author statement

Genes annotated directly, continued:
- SLD2: located in, HDA PMID:22842922; IEA
- SLD3: located in, HDA PMID:22842922; IEA
- SLD5: located in, EXP PMID:12730134; NAS PMID:24628792; NAS PMID:25313033; IEA
- SLD7: located in, HDA PMID:14562095; HDA PMID:14690591; HDA PMID:26928762; IEA
- SLI15: located in, EXP PMID:10385519; IEA
- SLT2: is active in, IBA | located in, IDA PMID:12361575; IDA PMID:23924898; HDA PMID:26928762; IEA
- SLX1: located in, NAS PMID:16267268; IEA
- SLX4: located in, IMP PMID:12228808; NAS PMID:16267268; HDA PMID:22842922; IEA
- SLX5: located in, IDA PMID:17020915; EXP PMID:18086879; EXP PMID:18948542; IDA PMID:19270524; 2 more
- SLX8: located in, IDA PMID:17020915; EXP PMID:17591698; EXP PMID:18948542; IDA PMID:19270524; 3 more
- SLX9: located in, HDA PMID:14562095
- SMB1: located in, NAS PMID:11720284; NAS PMID:16618970; NAS PMID:2529976; NAS PMID:9150140; 2 more
- SMC1: is active in, IBA | located in, NAS PMID:11983169; NAS PMID:20230747; HDA PMID:22842922; IEA
- SMC3: located in, NAS PMID:11983169; IDA PMID:15282802; NAS PMID:20230747; IEA
- SMC4: located in, HDA PMID:22842922; IEA
- SMC5: is active in, IBA | located in, IDA PMID:11927594; IEA
- SMC6: is active in, IBA | located in, IDA PMID:11927594; IEA
- SMD1: located in, NAS PMID:11720284; NAS PMID:16618970; IDA PMID:22932476; NAS PMID:2529976; 3 more
- SMD2: located in, NAS PMID:11720284; NAS PMID:16618970; NAS PMID:2529976; NAS PMID:9150140; 2 more
- SMD3: located in, NAS PMID:11720284; NAS PMID:16618970; NAS PMID:2529976; NAS PMID:9150140; 1 more
- SME1: located in, NAS PMID:11720284; NAS PMID:16618970; NAS PMID:2529976; NAS PMID:9150140; 1 more
- SML1: located in, HDA PMID:14562095; IEA
- SMM1: located in, HDA PMID:14562095; IEA
- SMP1: is active in, IBA | located in, IDA PMID:12482976; IEA
- SMT3: is active in, IBA | located in, IDA PMID:10364461; IDA PMID:10579719
- SMX2: located in, NAS PMID:11720284; NAS PMID:16618970; NAS PMID:2529976; NAS PMID:9150140; 2 more
- SMX3: located in, NAS PMID:11720284; NAS PMID:16618970; NAS PMID:2529976; NAS PMID:9150140; 2 more
- SMY2: is active in, IDA PMID:36288698
- SNF1: is active in, IBA | located in, IDA PMID:17237508; EXP PMID:25869125; IEA
- SNF11: located in, IDA PMID:22932476; IEA
- SNF12: is active in, IBA | located in, IDA PMID:22932476; IEA
- SNF2: is active in, IBA | located in, IDA PMID:1901413; HDA PMID:22842922; IDA PMID:22932476; IEA
- SNF4: is active in, IBA | located in, IDA PMID:17237508; IDA PMID:2481228; EXP PMID:3049255; IEA
- SNF5: located in, IDA PMID:2233708; IDA PMID:22932476; IEA
- SNF6: located in, IDA PMID:2188093; IDA PMID:22932476; IEA
- SNP1: located in, NAS PMID:2529976; NAS PMID:9150140; IEA
- SNT1: located in, IDA PMID:11711434; IDA PMID:22932476; IEA
- SNT2 (DNA-binding E3 ubiquitin-protein ligase SNT2): located in, HDA PMID:14562095; HDA PMID:22842922; NAS PMID:23878396; IEA
- SNU114: located in, NAS PMID:11720284; HDA PMID:26928762; IEA
- SNU13 (RNA binding protein SNU13): located in, NAS PMID:11720284
- SNU23: located in, NAS PMID:11720284; IEA
- SNU56: located in, NAS PMID:2529976; NAS PMID:9150140; IEA
- SNU66: located in, NAS PMID:11720284; IEA | part of, IDA PMID:15620657
- SNU71: located in, NAS PMID:2529976; NAS PMID:9150140; IEA
- SOD1 (superoxide dismutase SOD1): located in, IDA PMID:18977757; IDA PMID:24647101
- SOH1: located in, HDA PMID:14562095; IDA PMID:24882805; IEA
- SOK1: located in, IDA PMID:8065298; IEA
- SOK2: is active in, IBA | located in, HDA PMID:14562095; IDA PMID:22932476; IEA
- SOL1: located in, HDA PMID:14562095; IDA PMID:15454531; IEA
- SOL3: located in, HDA PMID:14562095; IEA
- SOL4: located in, HDA PMID:14562095
- SPB1: located in, IDA PMID:10556316; IEA
- SPC105 (kinetochore-microtubule binding complex subunit SPC105): located in, EXP PMID:14565975; IEA
- SPC110: located in, HDA PMID:26928762; IDA PMID:8886974; IEA
- SPC19: located in, EXP PMID:14562095; IEA
- SPC24: located in, EXP PMID:11179222; EXP PMID:11266451; EXP PMID:11952896; IEA
- SPC25: located in, EXP PMID:11179222; IEA
- SPC34: located in, EXP PMID:14562095; IEA
- SPE2 (adenosylmethionine decarboxylase SPE2): located in, HDA PMID:14562095
- SPE3: located in, HDA PMID:14562095
- SPN1: is active in, IBA | located in, IC PMID:12524336; IC PMID:12556496; IC PMID:18086892; IEA
- SPO1: located in, IDA PMID:10855497
- SPO11 (DNA topoisomerase (ATP-hydrolyzing)): located in, EXP PMID:9039264; IEA
- SPO12: located in, IDA PMID:10564265; IDA PMID:11729145
- SPO13 (Spo13p): located in, IDA PMID:12101125; IEA
- SPO14: located in, IDA PMID:21954159
- SPO20: located in, IDA PMID:14742704
- SPO22: located in, HDA PMID:24390141
- SPP1: located in, NAS PMID:11742990; IDA PMID:22932476; IEA
- SPP381: located in, NAS PMID:11720284; IDA PMID:22932476; IEA
- SPP382: located in, HDA PMID:14562095; IEA
- SPP41: located in, HDA PMID:14562095; IDA PMID:22932476; IEA
- SPS1: located in, HDA PMID:14562095; IDA PMID:25409301; IEA
- SPT10: located in, HDA PMID:14562095
- SPT15: located in, NAS PMID:12138208; NAS PMID:27255709; IDA PMID:9818719; IEA
- SPT16: located in, EXP PMID:10413469; IEA
- SPT2: located in, IDA PMID:2072912; IDA PMID:22932476; IDA PMID:26109053; IEA
- SPT20: located in, NAS PMID:15647753; IEA
- SPT21: located in, HDA PMID:14562095; HDA PMID:22842922
- SPT23: located in, IDA PMID:11007476; IEA
- SPT3: located in, NAS PMID:15647753; IDA PMID:22932476; IEA
- SPT4: located in, EXP PMID:15057281; IPI PMID:26945063; IEA
- SPT5: located in, IDA PMID:1840633; IPI PMID:26945063; IEA
- SPT6: located in, IDA PMID:2201908; IEA
- SPT7: located in, NAS PMID:15647753; IEA
- SPT8: located in, HDA PMID:11914276; IEA
- SQS1: is active in, IBA | located in, HDA PMID:14562095; HDA PMID:22842922; IEA
- SRB2: located in, IDA PMID:24882805; IEA
- SRB4: located in, IDA PMID:24882805; IEA
- SRB5: located in, IDA PMID:24882805; IEA
- SRB6: located in, IDA PMID:24882805; IEA
- SRB7 (Srb7p): located in, IDA PMID:24882805; IEA
- SRD1: located in, HDA PMID:14562095; IEA
- SRG1: located in, IC PMID:15175754
- SRL2: located in, HDA PMID:14562095; IEA
- SRL3: is active in, IBA | located in, IDA PMID:39819572
- SRM1: located in, IDA PMID:11024003; IDA PMID:1666302; IDA PMID:1865879; IEA
- SRN2: located in, HDA PMID:26928762
- SRO9 (Sro9p): located in, NAS PMID:15102838
- SRP1: is active in, IBA | located in, IDA PMID:10725229; HDA PMID:11914276; IEA
- SRP21: located in, HDA PMID:11914276; IEA
- SRS2: is active in, IBA | located in, IDA PMID:19506039; IEA
- SRX1: located in, HDA PMID:14562095; IEA
- SSA1: is active in, IBA | located in, IDA PMID:10347213; HDA PMID:11914276; NAS PMID:15102838
- SSA2: is active in, IBA | located in, NAS PMID:15102838
- SSA4: is active in, IBA | located in, IDA PMID:11279056
- SSD1: located in, IDA PMID:21762218
- SSL2: located in, IDA PMID:22932476; IEA
- SSP2: located in, HDA PMID:26928762
- SSU72: located in, IGI with RPB2 PMID:11046131; IPI with RPB2 PMID:11046131; NAS PMID:12819204; IEA
- STB1: located in, HDA PMID:11914276; HDA PMID:14562095; IEA
- STB3: is active in, IBA | located in, IDA PMID:17616518; IDA PMID:20385783; HDA PMID:22842922
- STB4 (Stb4p): located in, IEA; ISS PMID:9393435
- STB5: located in, IC PMID:11943786; IEA
- STD1: located in, IDA PMID:10373505; IEA
- STE12: is active in, IBA | located in, IDA PMID:19159085; IEA
- STE20: located in, IDA PMID:15652479; IDA PMID:19793923; IMP PMID:19793923; IEA
- STE5: located in, IDA PMID:9732267
- STH1: is active in, IBA | located in, IDA PMID:1396591; IDA PMID:1549132; IEA
- STM1: is active in, IBA | located in, EXP PMID:11514626; IEA
- STO1: is active in, IBA | located in, IDA PMID:10733586; EXP PMID:10823828; HDA PMID:22842922; EXP PMID:8858145; 1 more
- STP1: is active in, IBA | located in, IDA PMID:1588961; IDA PMID:21127045; IEA
- STP2: is active in, IBA | located in, IDA PMID:21127045; IEA
- STP3 (Stp3p): located in, HDA PMID:14562095; IEA
- STP4: located in, HDA PMID:14562095; IEA
- STR2: located in, HDA PMID:14562095; IEA
- STR3: located in, HDA PMID:14562095; IEA
- STS1: located in, IDA PMID:10913188; IEA
- STU2: is active in, IMP (existence overlaps mitotic cell cycle) PMID:40899992
- SUA7: is active in, IBA | located in, IDA PMID:15888545; IEA
- SUB1: is active in, IBA | located in, HDA PMID:14562095; IDA PMID:26147804; IEA
- SUB2: located in, HDA PMID:11914276; HDA PMID:22842922; IEA
- SUM1: located in, IDA PMID:8754829; IEA | part of, IDA PMID:20608984
- SUS1: located in, NAS PMID:15647753; IEA
- SUT1 (Sut1p): located in, IDA PMID:11248676; EXP PMID:14562095; HDA PMID:22842922; IEA
- SUT2: located in, IDA PMID:15030478; IEA
- SVF1: located in, HDA PMID:14562095; IEA
- SWC3: located in, HDA PMID:14562095; IEA
- SWC4: located in, HDA PMID:14562095; HDA PMID:14690591; NAS PMID:24843044; IEA
- SWC5: located in, HDA PMID:14562095; IDA PMID:22932476; IEA
- SWC7 (Swc7p): located in, HDA PMID:14562095; IEA
- SWD1: located in, NAS PMID:11742990; IEA
- SWD2: located in, NAS PMID:11742990; NAS PMID:12819204; IEA
- SWD3: located in, NAS PMID:11742990; IEA
- SWE1: is active in, IBA | located in, IDA PMID:10805747; IDA PMID:15282802; IEA
- SWI1: is active in, IBA | located in, IDA PMID:3143101; IEA
- SWI3: located in, IDA PMID:1339306; IDA PMID:22932476; IEA
- SWI4: located in, NAS PMID:10490612
- SWI5: is active in, IBA | located in, IDA PMID:8816483; IEA
- SWI6: located in, NAS PMID:10490612; IDA PMID:12697814; IDA PMID:24470217; IDA PMID:8590795; 1 more
- SWM1: located in, IDA PMID:10022899
- SWP82: located in, HDA PMID:14562095; IDA PMID:22932476; IEA
- SWR1: located in, HDA PMID:14562095; IDA PMID:22932476; IEA
- SWT1: is active in, IBA | located in, IDA PMID:17030511; IDA PMID:19127978; IEA
- SWT21: located in, IDA PMID:19451230; IEA
- SXM1: located in, IDA PMID:9238021; IEA
- SYC1: located in, NAS PMID:12819204; HDA PMID:14562095; IEA
- SYF1: located in, IDA PMID:22932476; IEA
- SYF2: located in, IDA PMID:22932476; IEA
- SYO1: located in, HDA PMID:14562095; IEA
- TAD1: located in, HDA PMID:11914276
- TAD2: is active in, IBA | located in, HDA PMID:14562095; IEA
- TAD3: is active in, IBA | located in, HDA PMID:14562095; IEA
- TAF1: located in, NAS PMID:12138208; IDA PMID:22932476; IEA
- TAF10: located in, NAS PMID:12138208; NAS PMID:15647753; IEA
- TAF11: located in, NAS PMID:12138208; IEA
- TAF12: located in, NAS PMID:12138208; NAS PMID:15647753; IEA
- TAF13: located in, HDA PMID:11914276; NAS PMID:12138208; IEA
- TAF14: is active in, IBA | located in, NAS PMID:12138208; IDA PMID:14749386; NAS PMID:17157260; IDA PMID:22932476; 2 more
- TAF2: located in, NAS PMID:12138208; IEA
- TAF3 (Taf3p): located in, NAS PMID:12138208; IEA
- TAF4: located in, NAS PMID:12138208; IEA
- TAF5: located in, NAS PMID:12138208; NAS PMID:15647753; IEA
- TAF6: located in, NAS PMID:12138208; NAS PMID:15647753; IDA PMID:22932476; IEA
- TAF7: located in, HDA PMID:11914276; NAS PMID:12138208; IEA
- TAF8: located in, HDA PMID:11914276; NAS PMID:12138208; IEA
- TAF9: located in, NAS PMID:12138208; NAS PMID:15647753; IEA
- TAH1: located in, HDA PMID:14562095; IEA
- TAH11: located in, IDA PMID:11836525; IEA
- TAL1: is active in, IBA | located in, IDA PMID:17397208
- TAN1: is active in, IBA | located in, HDA PMID:14562095; IEA
- TBF1: located in, HDA PMID:11914276; IEA
- TBS1: is active in, IBA | located in, HDA PMID:14562095; HDA PMID:26928762
- TDA1: is active in, IBA | located in, HDA PMID:14562095; IDA PMID:22289182; IEA
- TDA10: located in, HDA PMID:14562095; IEA
- TDA9: located in, HDA PMID:14562095; HDA PMID:26928762; IEA
- TDH2: located in, HDA PMID:26928762
- TDH3 (glyceraldehyde-3-phosphate dehydrogenase (phosphorylating) TDH3): located in, HDA PMID:26928762
- TDP1: is active in, IBA | located in, IDA PMID:12206772; IEA
- TEC1: located in, IDA PMID:19218425; IEA
- TEL1: is active in, IBA | located in, IDA PMID:24150937; IEA
- TEL2: located in, NAS PMID:28827813; IEA
- TFA1 (transcription factor TFIIE subunit TFA1): located in, IDA PMID:22751016; IEA
- TFA2: located in, IDA PMID:22751016; IEA
- TFB1 (TFIIH/NER complex subunit TFB1): located in, IDA PMID:22932476; IEA
- TFB5: located in, HDA PMID:14562095; IDA PMID:22932476; IEA
- TFB6 (TFIIH complex subunit TFB6): located in, HDA PMID:14562095; IEA
- TFC1: located in, NAS PMID:9418847; IEA
- TFC3: is active in, IBA | located in, NAS PMID:9418847; IEA
- TFC4: is active in, IBA | located in, HDA PMID:22842922; NAS PMID:9418847; IEA
- TFC6: is active in, IBA | located in, NAS PMID:9418847; IEA
- TFC7: located in, NAS PMID:9418847; IEA
- TFC8: located in, NAS PMID:9418847; IEA
- TFG1: located in, IDA PMID:14749386; IEA
- TFG2: located in, IDA PMID:14749386; IEA
- THG1: located in, HDA PMID:14562095
- THI2: located in, IDA PMID:16194233; IEA
- THI3: is active in, IBA | located in, HDA PMID:14562095; IDA PMID:16194233; IDA PMID:16850348; IEA
- THI4: located in, EXP PMID:16850348; IEA
- THO1: is active in, IBA | located in, HDA PMID:14562095
- THO2: located in, IDA PMID:11139493; HDA PMID:22842922; IEA
- THP1: located in, IDA PMID:11139493
- THP3: is active in, IBA | located in, HDA PMID:14562095; IEA
- THR4: located in, HDA PMID:14562095
- TIF6: is active in, IBA | located in, IDA PMID:11238882
- TIP41 (Tip41p): located in, HDA PMID:14562095; IEA
- TIS11: located in, HDA PMID:14562095; IDA PMID:18923425; HDA PMID:22842922; IEA
- TKL2: located in, HDA PMID:14562095
- TLC1: located in, IDA PMID:12101098
- TMA10: located in, EXP PMID:14562095; IEA
- TMA16: is active in, IBA | located in, HDA PMID:14562095; IEA
- TMA17: located in, HDA PMID:14562095; IEA
- TMA7: located in, HDA PMID:14562095; IEA
- TMC1: located in, HDA PMID:14562095; IEA
- TML25 (palmitoyl-(protein) hydrolase): located in, HDA PMID:14562095; IEA
- TOA1 (transcription initiation factor IIA large subunit): located in, IDA PMID:1546313; IEA
- TOA2: located in, IDA PMID:1546313; IEA
- TOD6: is active in, IBA | located in, HDA PMID:14562095; IEA
- TOF1: located in, IDA PMID:16418273; IDA PMID:22932476; IEA
- TOG1: is active in, IBA | located in, EXP PMID:24998441; HDA PMID:26928762; IEA
- TOM1: is active in, IBA | located in, HDA PMID:14562095
- TOP1: is active in, IDA PMID:6088500 | located in, IEA
- TOP2: is active in, IBA | located in, HDA PMID:22842922; IDA PMID:6088500; IEA
- TOR1: is active in, IBA | located in, IDA PMID:16900101
- TOS4: located in, HDA PMID:14562095; IDA PMID:15282802; HDA PMID:22842922; IEA
- TPA1: located in, HDA PMID:14562095; IEA
- TPD3: is active in, IBA | located in, IDA PMID:12388751; IEA
- TPK1: is active in, IBA | located in, IDA PMID:10625697; IEA
- TPK2: is active in, IBA | located in, IDA PMID:12024012; IDA PMID:18417610; IDA PMID:22932476; IEA
- TPK3: is active in, IBA | located in, HDA PMID:14562095; IDA PMID:19804918; IEA
- TPP1 (polynucleotide 3'-phosphatase): is active in, IBA | located in, IC PMID:11278831; IC PMID:15222769; IEA
- TPT1: located in, IDA PMID:22391451
- TRA1: is active in, IBA | located in, NAS PMID:15647753; IDA PMID:18616809; NAS PMID:24843044; IEA
- TRI1 (Tri1p): is active in, IBA | located in, HDA PMID:14562095; IEA
- TRM10: is active in, IBA | located in, HDA PMID:14562095; IEA
- TRM112: is active in, IBA | located in, HDA PMID:14562095; HDA PMID:14690591; HDA PMID:22842922; IEA
- TRM13: located in, HDA PMID:14562095; IEA
- TRM5: located in, HDA PMID:14562095; IEA
- TRM8: located in, HDA PMID:14562095; IEA
- TRM82: is active in, IBA | located in, HDA PMID:14562095; HDA PMID:22842922; IDA PMID:22932476; IEA
- TRM9: is active in, IBA | located in, IDA PMID:14645538; IEA
- TRP4: located in, HDA PMID:14562095
- TRP5: located in, HDA PMID:14562095
- TRX1: located in, EXP PMID:14562095; HDA PMID:26928762; IEA
- TRZ1: located in, HDA PMID:14562095; IDA PMID:24249226; IEA
- TSR1: located in, HDA PMID:22842922; IEA
- TSR2: is active in, IDA PMID:25144938; IBA | located in, HDA PMID:14562095; IEA
- TSR3: is active in, IBA | located in, HDA PMID:14562095; HDA PMID:22842922; IEA
- TTI1: located in, NAS PMID:28827813; IEA
- TTI2: located in, NAS PMID:28827813; IEA
- TUB1: is active in, IBA | located in, HDA PMID:22842922
- TUP1: located in, IDA PMID:1739976; IDA PMID:7705659; IEA
- TYS1: located in, IDA PMID:11359929; IMP PMID:11359929; IEA
- UAF30: is active in, IBA | located in, NAS PMID:11500378
- UBA1: is active in, IBA | located in, HDA PMID:22842922; IDA PMID:7629121; IEA
- UBA2: located in, IDA PMID:7629121; IEA
- UBC13: is active in, IBA | located in, IDA PMID:10880451; IEA
- UBC4: located in, IDA PMID:20598539
- UBC9 (E2 SUMO-conjugating protein UBC9): is active in, IBA | located in, IDA PMID:7800043; IEA
- UBI4: is active in, IBA | located in, ISS; IEA
- UBP10 (ubiquitin-specific protease UBP10): is active in, IBA | located in, IDA PMID:10490600; HDA PMID:11914276; IEA
- UBP12: located in, HDA PMID:14562095; IEA
- UBP8: located in, NAS PMID:15647753; IEA
- UBS1: located in, IDA PMID:10991951
- UBX4: is active in, IBA | located in, HDA PMID:14562095; IDA PMID:14755638; IEA
- UBX5: is active in, IBA | located in, HDA PMID:14562095; IEA
- UBX6: located in, IDA PMID:14755638
- UFD1: located in, IDA PMID:11733065; HDA PMID:26928762
- UFD2: is active in, IBA | located in, HDA PMID:14562095; IDA PMID:15652483; IEA
- UFD4: located in, HDA PMID:22842922
- UFO1: located in, IDA PMID:14506225
- UGA3: is active in, IBA | located in, IDA PMID:19159085; EXP PMID:2109179; IEA
- ULP2: is active in, IBA | located in, IDA PMID:10713161; IEA
- ULS1: is active in, IBA | located in, IDA PMID:18603780; HDA PMID:22842922; IDA PMID:26906737; IEA
- UME1: is active in, IBA | located in, NAS PMID:22177115; IDA PMID:25398614; IDA PMID:9234739; NAS PMID:9512514; 1 more
- UME6: located in, NAS PMID:8628320; IEA
- UMP1: is active in, IBA | located in, IDA PMID:11922673
- UNG1: is active in, IBA | located in, IDA PMID:11812822; IDA PMID:24034606; IEA
- UPA2: located in, HDA PMID:14562095; IEA
- UPF3: located in, IDA PMID:9763508; IEA
- URA4: located in, HDA PMID:14562095
- URA5: located in, HDA PMID:14562095
- URA6: is active in, IBA | located in, EXP PMID:1333436; IDA PMID:8391780; IEA
- URB1: located in, NAS PMID:17145778
- URB2: located in, NAS PMID:17145778
- URC2: is active in, IBA | located in, HDA PMID:14562095; IEA
- URH1: located in, HDA PMID:14562095; IEA
- URK1: located in, HDA PMID:14562095; IEA
- URM1: is active in, IBA | located in, HDA PMID:14562095; IEA
- URN1: located in, HDA PMID:14562095; IEA
- USB1: is active in, IBA | located in, HDA PMID:14562095; HDA PMID:14690591; IDA PMID:22027258; IEA
- USV1: located in, IDA PMID:18667581; IDA PMID:27663510; IEA
- UTP21: located in, HDA PMID:14562095
- UTP22: located in, HDA PMID:14562095
- UTP25 (rRNA-binding ribosome biosynthesis protein UTP25): located in, HDA PMID:14562095; HDA PMID:14690591; IDA PMID:20528918
- UTP30: located in, HDA PMID:14562095
- UTP9: located in, HDA PMID:11914276
- UTR1: located in, HDA PMID:14562095
- UTR4: located in, HDA PMID:14562095; IEA
- VHR1: located in, HDA PMID:14562095; IDA PMID:16533810; IEA
- VHR2: located in, HDA PMID:14562095; HDA PMID:22842922; IEA
- VID22: located in, HDA PMID:24390141; IDA PMID:26443863; IEA
- VID28: located in, HDA PMID:14562095; IEA
- VID30: located in, HDA PMID:14562095; IEA
- VIK1: located in, EXP PMID:10087265; IEA
- VMA22 (Vma22p): located in, HDA PMID:26928762
- VPS71: located in, HDA PMID:14562095; IEA
- VPS72: located in, HDA PMID:14562095; IEA
- VPS74: located in, HDA PMID:14562095
- VPS75: is active in, IBA | located in, HDA PMID:14562095; IDA PMID:22932476; IEA
- VTS1: located in, IDA PMID:20007605
- WAR1: is active in, IBA | located in, IDA PMID:12588995; IEA
- WHI5: is active in, IBA | located in, HDA PMID:14562095; IDA PMID:15210111; IDA PMID:24470217; IEA
- WIP1: located in, NAS PMID:32976599; IEA
- WTM1: is active in, IBA | located in, HDA PMID:11914276; IDA PMID:9234739; IEA
- WTM2: is active in, IBA | located in, IDA PMID:22932476; IDA PMID:9234739; IEA
- WWM1: located in, IDA PMID:12062425; HDA PMID:14562095; IEA
- XBP1: located in, HDA PMID:22842922; IDA PMID:9343412; IEA
- XDJ1: located in, HDA PMID:14562095
- XRN1: is active in, IBA | located in, IDA PMID:23706738
- XRS2: located in, IDA PMID:27746018; IDA PMID:9845372; IEA
- YAE1 (Yae1p): located in, HDA PMID:14562095; IEA
- YAF9: is active in, IBA | located in, HDA PMID:14562095; NAS PMID:24843044; IEA
- YAK1: is active in, IBA | located in, IDA PMID:11358866; IDA PMID:21255108; IEA
- YAP1: located in, EXP PMID:11274141; HDA PMID:11914276; IDA PMID:12582119; HDA PMID:22842922; 5 more
- YAP3: located in, IC PMID:9372930; IEA
- YAP5: located in, IDA PMID:18070921; IEA
- YAP6: located in, IDA PMID:11179441; IEA
- YAP7: located in, IC PMID:20802496; IEA; ISS PMID:9372930
- YAR009C: located in, IDA PMID:9448009; IEA
- YAR1: located in, IDA PMID:22570489; IGI with CRM1 PMID:22570489
- YBL005W-B: located in, IDA PMID:9448009; IEA
- YBL028C: located in, HDA PMID:14562095
- YBL029W: located in, HDA PMID:14562095
- YBL036C: located in, EXP PMID:14562095; IEA
- YBL100W-B: located in, IDA PMID:9448009; IEA
- YBR012W-B: located in, IDA PMID:9448009; IEA
- YBR085C-A: located in, HDA PMID:14562095; IEA
- YBR090C: located in, HDA PMID:14562095; IEA
- YBR197C: located in, HDA PMID:14562095; HDA PMID:22842922
- YBR242W: located in, HDA PMID:14562095
- YCH1: is active in, IBA | located in, HDA PMID:14562095; IEA
- YCK3: is active in, IBA | located in, IDA PMID:8816449
- YCL002C: located in, HDA PMID:26928762
- YCL019W: located in, IDA PMID:9448009; IEA
- YCR090C: located in, HDA PMID:14562095
- YDJ1: is active in, IBA | located in, NAS PMID:15102838
- YDL085C-A: located in, HDA PMID:14562095; IEA
- YDL124W: located in, HDA PMID:14562095; IEA
- YDL129W: located in, HDA PMID:14562095; HDA PMID:22842922; IEA
- YDL144C: located in, HDA PMID:14562095; IEA
- YDR034C-D: located in, IDA PMID:9448009; IEA
- YDR098C-B: located in, IDA PMID:9448009; IEA
- YDR210C-D: located in, IDA PMID:9448009; IEA
- YDR210W-B: located in, IDA PMID:9448009; IEA
- YDR261C-D: located in, IDA PMID:9448009; IEA
- YDR261W-B: located in, IDA PMID:9448009; IEA
- YDR316W-B: located in, IDA PMID:9448009; IEA
- YDR365W-B: located in, IDA PMID:9448009; IEA
- YDR514C: located in, HDA PMID:14562095; IEA
- YEL025C: located in, HDA PMID:14562095; HDA PMID:26928762
- YEN1: is active in, IDA PMID:34928393; IBA | located in, IDA PMID:19520826; IEA
- YER034W: located in, HDA PMID:14562095
- YER079W: located in, HDA PMID:14562095
- YER134C: located in, HDA PMID:14562095; IEA
- YER138C: located in, IDA PMID:9448009; IEA
- YER152C: located in, HDA PMID:14562095
- YER160C: located in, IDA PMID:9448009; IEA
- YFL002W-A (gag-pol fusion protein): located in, IDA PMID:9448009; IEA
- YFL066C: located in, HDA PMID:26928762
- YGK1: located in, HDA PMID:14562095
- YGR017W: located in, HDA PMID:14562095
- YGR027W-B: located in, IDA PMID:9448009; IEA
- YGR038C-B: located in, IDA PMID:9448009; IEA
- YGR109W-B: located in, IDA PMID:9448009; IEA
- YGR111W: located in, HDA PMID:14562095
- YGR122W: located in, HDA PMID:22842922
- YGR126W: located in, HDA PMID:14562095
- YGR151C: located in, HDA PMID:22842922; IEA
- YGR161C-D: located in, IDA PMID:9448009; IEA
- YGR161W-B: located in, IDA PMID:9448009; IEA
- YHB1: located in, HDA PMID:22842922
- YHC1: located in, NAS PMID:2529976; NAS PMID:9150140; IEA
- YHL009W-B: located in, IDA PMID:9448009; IEA
- YHR112C (putative cystathionine beta-lyase): located in, IDA PMID:21777356
- YHR214C-B: located in, IDA PMID:9448009; IEA
- YHS7: located in, IDA PMID:10684247
- YIG1: located in, IDA PMID:16358322; IEA
- YIH1: located in, HDA PMID:14562095; IEA
- YIL082W-A: located in, IDA PMID:9448009; IEA
- YIL092W: located in, HDA PMID:14562095
- YJL113W: located in, IDA PMID:9448009; IEA
- YJR027W: located in, IDA PMID:9448009; IEA
- YJR029W: located in, IDA PMID:9448009; IEA
- YJR056C: located in, HDA PMID:14562095; HDA PMID:22842922
- YJR084W (uncharacterized protein): located in, NAS PMID:12446563; IEA
- YJR096W: located in, HDA PMID:14562095
- YJU2: located in, HDA PMID:14562095; IEA
- YKL069W (L-methionine (R)-S-oxide reductase): located in, HDA PMID:14562095; HDA PMID:22842922; IEA
- YKL091C: located in, IDA PMID:12869188
- YKL222C: located in, IDA PMID:21777356; IEA
- YKR018C (uncharacterized protein): located in, HDA PMID:14562095; IEA
- YKR041W: located in, HDA PMID:14562095; IDA PMID:21777356
- YKR075C: located in, HDA PMID:14562095
- YLR035C-A: located in, IDA PMID:9448009; IEA
- YLR108C: located in, HDA PMID:14562095; IEA
- YLR126C: is active in, IBA | located in, HDA PMID:22842922
- YLR157C-B: located in, IDA PMID:9448009; IEA
- YLR179C: located in, HDA PMID:14562095
- YLR227W-B: located in, IDA PMID:9448009; IEA
- YLR278C: is active in, HDA PMID:14562095 | located in, IEA
- YLR297W: located in, HDA PMID:22842922
- YLR363W-A: located in, HDA PMID:14562095; HDA PMID:22842922; IEA
- YLR410W-B: located in, IDA PMID:9448009; IEA
- YML039W: located in, IDA PMID:9448009; IEA
- YML045W: located in, IDA PMID:9448009; IEA
- YML053C (uncharacterized protein): located in, HDA PMID:14562095
- YML082W: located in, HDA PMID:14562095
- YML108W: located in, HDA PMID:14562095; HDA PMID:22842922
- YMR027W: located in, HDA PMID:14562095
- YMR045C: located in, IDA PMID:9448009; IEA
